Organism: Danio rerio
Source: FishEnrichr library KEGG 2019
Set type: genes taking part in a curated pathway

Genes (11):
coq3, coq2, nqo1, tat, ggcx, hpdb, coq7, coq6, vkorc1l1, hpda, coq5

Gene list: Ubiquinone and other terpenoid-quinone biosynthesis
